GO term: smooth muscle cell migration
Species: Macaca mulatta
Database: Gene Ontology annotations
Description: The orderly movement of a smooth muscle cell from one site to another, often during the development of a multicellular organism.
Identifier: GO:0014909
Parent terms: is a muscle cell migration
Child terms with annotated genes: smooth muscle cell chemotaxis (2); vascular associated smooth muscle cell migration (1)
Aspect: biological process
Evidence codes: IBA biological aspect of ancestor; IEA electronic annotation

Genes annotated directly (5):
- AAMP (angio associated migratory cell protein): involved in, IBA; IEA
- CCN3 (cellular communication network factor 3): involved in, IEA
- DDR1 (discoidin domain receptor tyrosine kinase 1): involved in, IEA
- ITGB3 (integrin subunit beta 3): involved in, IEA
- PLAT (plasminogen activator, tissue type): involved in, IBA

Further genes annotated to more specific terms (3):
- DDIT3 (DNA damage inducible transcript 3)
- PARVA (parvin alpha)
- PDGFRB (platelet derived growth factor receptor beta)
